# Paraparesis, Tropical Spastic

Organism: Homo sapiens
Source: Harmonizome dataset HuGE Navigator Gene-Phenotype Associations
Set type: phenotype
Association: gene-phenotype associations by automated GWAS curation
Measurement: genetic association by text-mining

Genes (35):
- ACAN (aggrecan)
- HLA-A (major histocompatibility complex, class I, A)
- HLA-B (major histocompatibility complex, class I, B)
- HLA-C (major histocompatibility complex, class I, C)
- HLA-DQB1 (major histocompatibility complex, class II, DQ beta 1)
- HLA-DRB1 (major histocompatibility complex, class II, DR beta 1)
- IFNG (interferon gamma)
- IFNL3 (interferon lambda 3)
- IL10 (interleukin 10)
- IL18 (interleukin 18)
- IL1B (interleukin 1 beta)
- IL6 (interleukin 6)
- KIR2DL1 (killer cell immunoglobulin like receptor, two Ig domains and long cytoplasmic tail 1)
- KIR2DL2 (killer cell immunoglobulin like receptor, two Ig domains and long cytoplasmic tail 2)
- KIR2DL3 (killer cell immunoglobulin like receptor, two Ig domains and long cytoplasmic tail 3)
- KIR2DL4 (killer cell immunoglobulin like receptor, two Ig domains and long cytoplasmic tail 4)
- KIR2DL5A (killer cell immunoglobulin like receptor, two Ig domains and long cytoplasmic tail 5A)
- KIR2DS1 (killer cell immunoglobulin like receptor, two Ig domains and short cytoplasmic tail 1)
- KIR2DS2 (killer cell immunoglobulin like receptor, two Ig domains and short cytoplasmic tail 2)
- KIR2DS3 (killer cell immunoglobulin like receptor, two Ig domains and short cytoplasmic tail 3)
- KIR2DS4 (killer cell immunoglobulin like receptor, two Ig domains and short cytoplasmic tail 4 (gene/pseudogene))
- KIR2DS5 (killer cell immunoglobulin like receptor, two Ig domains and short cytoplasmic tail 5)
- KIR3DL1 (killer cell immunoglobulin like receptor, three Ig domains and long cytoplasmic tail 1)
- KIR3DL2 (killer cell immunoglobulin like receptor, three Ig domains and long cytoplasmic tail 2)
- KIR3DL3 (killer cell immunoglobulin like receptor, three Ig domains and long cytoplasmic tail 3)
- KIR3DS1 (killer cell immunoglobulin like receptor, three Ig domains and short cytoplasmic tail 1)
- LTA (lymphotoxin alpha)
- MMP9 (matrix metallopeptidase 9)
- PTPRC (protein tyrosine phosphatase receptor type C)
- SLC2A1 (solute carrier family 2 member 1)
- TNF (tumor necrosis factor)
- TNFRSF1A (TNF receptor superfamily member 1A)
- TNFRSF1B (TNF receptor superfamily member 1B)
- VDR (vitamin D receptor)
- VEGFA (vascular endothelial growth factor A)
